X-linked sideroblastic anemia with ataxia
Xenopus laevis, Alliance of Genome Resources disease annotations

A sideroblastic anemia that is characterized by decreased production of hemoglobin and ataxia and has material basis in the mutation in the ABCB7 gene.

Identifier: DOID:0050554
Synonyms: ABCB7-RELATED CONDITION; Anemia, sideroblastic, spinocerebellar ataxia; ASAT; Pagon Bird Detter syndrome; SCAX6; sex-linked hypochromic sideroblastic anemia
Parent terms: is a X-linked recessive disease; is a sideroblastic anemia; is a Spinocerebellar Ataxias
Evidence codes: IEA electronic annotation

Associated genes (1):
- abcb7.L (ATP binding cassette subfamily B member 7 L homeolog): implicated via orthology, IEA based on ABCB7 (Hsa)
